# MP_DECREASED_INTERSCAPULAR_FAT_PAD_WEIGHT

Organism: Mus musculus
Source: MSigDB 2026.2.Mm, Mammalian Phenotype Ontology

less than average weight of the encapsulated adipose tissue located between the scapulae

Members (16):
Abhd15, Bscl2, Gcgr, Gnas, Id2, Lpin1, Npr3, Nr1h4, Plin1, Ppard, Ptpn1, Rbl1, Rps6kb1, Rps9, Sprtn, Taf7l

Exact source: MP:0009295
